Organism: Homo sapiens
Source: ChEA3 tissue library, fibroblast
Content: genes co-expressed with the factor in samples of this tissue

Co-expressed genes (300):
NAMPTP2, AC025263.3, RP11-864J10.2, CT62, OR5B17, AP000351.3, PNLIP, RPS21P1, MAGEC3, RP4-562J12.1, PIGT, AC098826.4, MRPL28, RP5-1052M9.1, HOXB6, CLTA, HEATR9, RP11-598P20.5, APMAP, GUK1, RNASET2, FABP5P1, GPAA1, RP11-81M19.3, PGAM1P1,
RP13-228J13.10, THPO, SNX17, DCXR, RP11-270F18.2, CLCA3P, DEFB118, COPE, TBCB, RP11-56P9.6, RP11-1252D15.1, AC092718.1, RTL8C, ZNF524, SLC33A2, PEPD, AC108938.3, TMEM191B, TSPAN1, GPR15, FASTK, ARF4P4, TPD52L2, AKR7A2, TTLL13,
MRPL23, PNMA1, RILP, ZDHHC16, PLK2, MTCO3P17, ZSWIM2, ATP6AP1, VN1R46P, POLDIP2, CHLSN, ACAA1, ARF5, RP11-568K15.2, FBXW5, FHL3, CCDC106, BCKDK, AL513122.1, PLD3, UBTD1, SDF2L1, SHISA4, HAGHL, NUBP2,
AC015688.3, SIGMAR1, STUB1, TMED1, CCDC22, DCTN2, BAD, KLF1, GSS, SLC25A39, MAPK10, BRCC3P1, FN3KRP, SHARPIN, TPRA1, RP11-446H18.1, HCG4B, RP11-435F17.3, RAB34, VIM2P, PDE6D, GPHA2, ZBTB45, BBLN, RP11-641A6.5,
SARAF, COPG1, TNFAIP1, AC093162.5, PPOX, MANBAL, MLF2, NAPA, MPG, MAP1LC3A, C1DP4, DNAJC4, CAPN9, ARMC12, LYPD1, ANTKMT, YDJC, FLYWCH2, SLC39A3, DNPH1, CDO1, ISOC2, PBX4, TMUB1, FAM32A,
RNH1, CAPG, YWHAQ, CETP, SLC38A5, OR1N2, TRAPPC1, RP11-476I15.6, RRAGA, MCOLN1, PIN1, CHMP6, CLPP, BORCS6, MBL2, C16orf86, ABHD8, ARF1, OR13C3, GRN, LINGO4, METTL26, PEF1, CALY, SCAMP3,
SAGE4P, SCAND1, RP11-697E2.6, EMP3, CCDC51, PCBP4, SP3P, SPNS1, CTSA, LRRC23, FPGS, TSPAN3, NDUFB10, CORO1B, SHISA5, VTI1B, ALG12, RHOC, TSPAN17, EEF1DP8, GALNS, EDEM2, B4GALT7, GLYATL1P4, TSEN34,
TSPO, TATDN1P1, MYDGF, RP11-5P18.1, OVCA2, SCX, HM13, RP11-757G14.3, DOHH, RP11-723O4.3, NDUFS8, MCRIP1, RBM42, CAVIN3, TAGLN2, RASSF7, SDHAF1, PRDX5, ALG1L7P, PFN1, GET3, KIF28P, ZFYVE1, GPX4, ATP6V0D1,
CEND1, ZDHHC3, SNRPE, HMBS, PMVK, PANK4, CCDC124, HOXB2, CAVIN2, GNG5, LMAN2, JMJD4, AC007325.4, TMEM160, IKBKG, PPP4C, CDIPT, HIP1R, NDUFB8, TMSB10, ATP6V1F, ABHD12, S100A16, MAF1, TP53I13,
RP11-50E11.2, HYAL2, MON1A, GMDS, INPP1, SNAPC2, ACTR1A, YIF1A, IGFBP6, STARD3, MRPL41, KLHL13, AAR2, SMARCE1P4, TBL3, DDAH2, TBC1D2, SLC25A36P1, KAT5, CACNG6, PPP2R1A, PLEKHF1, ZNF565, STX10, TBC1D10A,
PDLIM4, GPS1, SCN1B, RP11-480G7.2, NANS, RHBDD3, ELOF1, EIPR1, DOK4, ITPA, SLC31A2, DHPS, ECHS1, RHBDD2, DPP7, OTOS, JOSD2, RP11-411G7.2, B3GALT6, RP11-347C12.9, FNDC4, ARL6IP4, ECE2, LDHAL6EP, RNF11P2,
PDK2, OR56A7P, HARS2, TWF2, COPZ1, AC254560.1, ZNHIT2, IZUMO4, SERINC2, AP000721.4, ILK, TMEM115, TMEM175, RAB10, LDOC1, SDF4, NAXD, FAAP100, ZNF174, DGCR6L, B4GAT1, GPR137, PRELID1, SIRT6, SLC75A1

Transcription factor: VAX2 (ventral anterior homeobox 2)
